Organism: Caenorhabditis elegans
Source: WormEnrichr library Coexpression Predicted GO Biological Process 2018
Set type: genes predicted for the term from their co-expression with genes already linked to it

Genes (122):
nep-2 C18B2.5 kin-1 deb-1 pxl-1 mlc-1 alp-1 camt-1 vha-20 pgp-3 gpa-12 ace-2 bar-1 gtl-1 unc-49 unc-43 Y32F6B.1 mdl-1 bas-1 tdo-2 slo-2 jun-1 egl-44 pde-6 tax-6
egl-8 exc-5 lfe-2 gpa-17 F56F10.1 vha-5 lin-18 eps-8 pcp-3 Y70G10A.3 egl-15 vha-16 pde-4 plc-1 tom-1 mgl-2 C26B9.5 mans-2 unc-82 hif-1 jph-1 ncr-1 kin-29 R07E3.1 vha-6
sma-10 hlh-11 adt-2 Y32F6A.4 npr-28 unc-14 kin-2 dlk-1 pat-12 fshr-1 unc-9 unc-13 cpz-2 pdfr-1 avr-15 egl-19 catp-7 kgb-1 nhl-1 aat-5 pgp-10 AC3.5 smp-2 acy-3 atgp-1
ccch-1 inx-16 nkb-3 abts-3 mlt-7 sta-2 zipt-2.1 dpy-31 trak-1 ceh-18 lin-2 twk-8 ctsa-3.1 sma-5 prdh-1 unc-36 fbl-1 rig-6 pept-3 cpna-1 fut-8 snf-3 kcc-2 klf-1 pah-1
gcp-2.1 tpa-1 F21D12.3 pcp-1 B0303.11 mrp-1 ZC190.4 mca-2 vhp-1 pept-1 haf-4 sem-4 C14H10.3 saeg-1 soc-2 C04E12.4 ras-1 ctsa-2 got-1.2 haf-9 mlk-1 strt-10

Set: regulation of intracellular pH (GO:0051453)
